Phenotype: resistance to chemicals: increased (azetidine | L-canavanine)
Species: Saccharomyces cerevisiae S288C
Database: Saccharomyces Genome Database phenotype annotations
Parent terms: is a resistance to chemicals: increased

Genes whose perturbation gives this phenotype (1):
- PTH2 (aminoacyl-tRNA hydrolase): null, classical genetics PMID:17082762
